microRNA set: endoplasmic reticulum-endosome membrane contact site (GO:0140284)
Species: Homo sapiens
Database: miEAA, GO Annotations indirect mature

microRNAs (107):
- hsa-miR-4733-5p
- hsa-miR-6875-3p
- hsa-miR-6808-5p
- hsa-miR-30a-5p
- hsa-miR-548ar-3p
- hsa-miR-5589-3p
- hsa-miR-6130
- hsa-miR-1276
- hsa-miR-548g-3p
- hsa-miR-4688
- hsa-miR-548f-3p
- hsa-miR-651-3p
- hsa-miR-548e-3p
- hsa-miR-640
- hsa-miR-4424
- hsa-miR-8087
- hsa-miR-548c-3p
- hsa-miR-524-5p
- hsa-miR-6756-3p
- hsa-miR-6814-5p
- hsa-miR-181d-5p
- hsa-miR-26b-5p
- hsa-miR-548az-3p
- hsa-miR-6761-5p
- hsa-miR-3120-3p
- hsa-miR-630
- hsa-miR-4676-3p
- hsa-miR-4262
- hsa-miR-766-5p
- hsa-miR-4728-5p
- hsa-miR-3662
- hsa-miR-1249-5p
- hsa-miR-7106-5p
- hsa-miR-3658
- hsa-miR-2053
- hsa-miR-1321
- hsa-miR-6785-5p
- hsa-miR-412-3p
- hsa-miR-181c-5p
- hsa-miR-4756-5p
- hsa-miR-6797-3p
- hsa-miR-6076
- hsa-miR-6869-5p
- hsa-miR-548v
- hsa-miR-3713
- hsa-miR-6133
- hsa-miR-3680-3p
- hsa-miR-6892-5p
- hsa-miR-7856-5p
- hsa-miR-6828-5p
- hsa-miR-6754-3p
- hsa-miR-6893-5p
- hsa-miR-507
- hsa-miR-496
- hsa-miR-450b-5p
- hsa-miR-4761-5p
- hsa-miR-181a-5p
- hsa-miR-221-3p
- hsa-miR-3936
- hsa-miR-4659b-3p
- hsa-miR-486-3p
- hsa-miR-557
- hsa-miR-520d-5p
- hsa-miR-6797-5p
- hsa-miR-4693-3p
- hsa-miR-6876-5p
- hsa-miR-3149
- hsa-miR-16-5p
- hsa-miR-6826-3p
- hsa-miR-1-3p
- hsa-miR-6127
- hsa-miR-155-5p
- hsa-miR-605-3p
- hsa-miR-6830-5p
- hsa-miR-6837-3p
- hsa-let-7c-3p
- hsa-miR-103a-3p
- hsa-miR-6504-3p
- hsa-miR-181b-5p
- hsa-miR-657
- hsa-miR-452-5p
- hsa-miR-892c-3p
- hsa-miR-765
- hsa-miR-6129
- hsa-miR-3714
- hsa-miR-6883-5p
- hsa-miR-26a-5p
- hsa-miR-3194-5p
- hsa-miR-222-3p
- hsa-miR-3127-3p
- hsa-miR-6832-3p
- hsa-miR-4739
- hsa-miR-324-5p
- hsa-miR-19b-3p
- hsa-miR-187-5p
- hsa-miR-8081
- hsa-miR-4510
- hsa-miR-3169
- hsa-miR-5582-3p
- hsa-miR-6743-5p
- hsa-miR-548a-3p
- hsa-miR-149-3p
- hsa-miR-4476
- hsa-miR-4659a-3p
- hsa-miR-4736
- hsa-miR-940
- hsa-miR-6721-5p
